Organism: Homo sapiens
Source: miEAA, miRPathDB GO Molecular function mature

microRNAs (3):
hsa-miR-429, hsa-miR-548av-3p, hsa-miR-200c-3p

microRNA set: phosphatidylinositol trisphosphate phosphatase activity
